# glucan exo-1,3-beta-glucosidase activity

Organism: Schizosaccharomyces pombe
Source: Gene Ontology annotations
Aspect: molecular function
Evidence codes: IEA electronic annotation; ISS sequence or structural similarity

Catalysis of the successive hydrolysis of beta-D-glucose units from the non-reducing ends of (1->3)-beta-D-glucans, releasing alpha-glucose.

Genes annotated directly (1):
- bgl2 (glucan beta-glucosidase Bgl2): enables, IEA; ISS

Identifier: GO:0004338
Parent terms: is a beta-glucosidase activity
